# BDF1

Organism: Saccharomyces cerevisiae
Source: YeastEnrichr library PPI Hubs BioGRID 2018
Set type: interaction partners of the named gene

Genes (107):
- RVB1 (RuvB family ATP-dependent DNA helicase pontin)
- GCN20 (putative AAA family ATPase GCN20)
- DYN1 (dynein heavy chain)
- CEP3 (Cep3p)
- COG2 (Golgi transport complex subunit COG2)
- KIN3 (serine/threonine protein kinase KIN3)
- HTB2 (histone H2B)
- MYO1 (myosin 1)
- SWC5 (Swc5p)
- YJL113W (gag-pol fusion protein)
- VPS60 (Vps60p)
- MPS2 (Mps2p)
- NNF1 (MIND complex subunit NNF1)
- VTS1 (Vts1p)
- BDF2 (Bdf2p)
- VPS5 (sorting nexin 1)
- KAR3 (Kar3p)
- FAR3 (Far3p)
- NUF2 (kinetochore-associated Ndc80 complex subunit NUF2)
- SED5 (t-SNARE syntaxin)
- EBP2 (Ebp2p)
- MMS22 (Mms22p)
- ERP6 (Erp6p)
- RPT4 (proteasome regulatory particle base subunit RPT4)
- SEN1 (DNA/RNA helicase SEN1)
- PGD1 (Pgd1p)
- HHF2 (histone H4)
- CHM7 (phosphatidic acid-binding protein CHM7)
- NCA2 (Nca2p)
- CKB1 (casein kinase 2 regulatory subunit CKB1)
- HHF1 (histone H4)
- SWC7 (Swc7p)
- MUM2 (Mum2p)
- TLG1 (Tlg1p)
- DHH1 (DExD/H-box ATP-dependent RNA helicase DHH1)
- VPS71 (Vps71p)
- PUF2 (Puf2p)
- MAD1 (coiled-coil domain-containing protein MAD1)
- SPT16 (chromatin-remodeling protein SPT16)
- TAF6 (TATA-binding protein-associated factor TAF6)
- HHT1 (histone H3)
- YAF9 (YEATS domain-containing protein YAF9)
- SHE9 (She9p)
- TAF1 (histone acetyltransferase)
- MPT5 (Mpt5p)
- SAC3 (Sac3p)
- GCR1 (transcription regulator GCR1)
- ARP6 (Arp6p)
- CCR4 (CCR4-NOT core exoribonuclease subunit CCR4)
- ATG11 (autophagy protein ATG11)
- TAF12 (Taf12p)
- SPT15 (TATA-binding protein)
- SPC25 (kinetochore-associated Ndc80 complex subunit SPC25)
- ARP4 (Arp4p)
- FMP32 (Fmp32p)
- RVB2 (RuvB family ATP-dependent DNA helicase reptin)
- ASF1 (nucleosome assembly factor ASF1)
- SNX4 (Snx4p)
- SSN3 (cyclin-dependent serine/threonine protein kinase SSN3)
- MCD1 (kleisin alpha)
- IES1 (Ies1p)
- ACT1 (actin)
- TIP20 (Tip20p)
- LAM4 (Lam4p)
- MRPL16 (mitochondrial 54S ribosomal protein uL16m MRPL16)
- VPS72 (Vps72p)
- HTB1 (histone H2B)
- YTA6 (putative AAA family ATPase YTA6)
- SWR1 (chromatin-remodeling protein SWR1)
- HTZ1 (histone H2AZ)
- HSK3 (Hsk3p)
- BUD6 (formin-mediated actin nucleation enhancer)
- YET3 (Yet3p)
- VPS20 (ESCRT-III subunit protein VPS20)
- GIM3 (tubulin-binding prefolding complex subunit GIM3)
- END3 (End3p)
- MMR1 (Mmr1p)
- BUD27 (prefoldin-like protein)
- NDE1 (NADH-ubiquinone reductase (H(+)-translocating) NDE1)
- TAF7 (TATA-binding protein-associated factor TAF7)
- SPC24 (kinetochore-associated Ndc80 complex subunit SPC24)
- SWC4 (Swc4p)
- REA1 (AAA family ATPase midasin)
- CKA1 (casein kinase 2 catalytic subunit CKA1)
- SPP1 (Spp1p)
- SCD5 (Scd5p)
- SSO2 (syntaxin)
- MPS3 (Mps3p)
- YSP2 (Ysp2p)
- TEA1 (Tea1p)
- SBP1 (Sbp1p)
- RSC30 (Rsc30p)
- HHT2 (histone H3)
- CKA2 (casein kinase 2 catalytic subunit CKA2)
- BOS1 (Bos1p)
- TAF10 (Taf10p)
- SWC3 (Swc3p)
- SKP1 (SCF ubiquitin ligase subunit SKP1)
- ISW1 (chromatin-remodeling ATPase ISW1)
- RAD26 (DNA-dependent ATPase RAD26)
- DID2 (Did2p)
- COY1 (CCAAT displacement transcription factor COY1)
- IVY1 (Ivy1p)
- CKB2 (casein kinase 2 regulatory subunit CKB2)
- HOT1 (Hot1p)
- MDM1 (Mdm1p)
- REF2 (RNA-processing protein REF2)
